alpha-1,4-glucan glucosyltransferase (UDP-glucose donor) activity
Arabidopsis thaliana, Gene Ontology annotations

Catalysis of the reaction: [(1->4)-alpha-D-glucosyl](n) + UDP-alpha-D-glucose = [(1->4)-alpha-D-glucosyl](n+1) + H+ + UDP.

Identifier: GO:0004373
Synonyms: glycogen (starch) synthetase activity; glyucogen (starch) synthase activity
Parent terms: is a alpha-1,4-glucan glucosyltransferase (NDP-glucose donor) activity; is a UDP-glucosyltransferase activity
Aspect: molecular function
Evidence codes: IEA electronic annotation

Genes annotated directly: enables, IEA (5):
SS4 SS3 SS1 GBSS1 SS2
